Organism: Escherichia coli K-12
Source: Gene Ontology annotations
Aspect: molecular function
Evidence codes: IEA electronic annotation

Genes annotated directly (1):
- hcaB: enables, IEA

GO term: 2,3-dihydroxy-2,3-dihydro-phenylpropionate dehydrogenase activity
Catalysis of the reaction: 3-(cis-5,6-dihydroxycyclohexa-1,3-dien-1-yl)propanoate + NAD+ = 3-(2,3-dihydroxyphenyl)propanoate + H+ + NADH. Also converts (2E)-3-(cis-5,6-dihydroxycyclohexa-1,3-dien-1-yl)prop-2-enoate to (2E)-3-(2,3-dihydroxyphenyl)prop-2-enoate.
Identifier: GO:0018498
Parent terms: is a oxidoreductase activity, acting on the CH-CH group of donors, NAD or NADP as acceptor
